Transcription factor: Nfya (nuclear transcription factor-Y alpha)
Species: Mus musculus
Database: UniBind robust binding sites
Method: ChIP-seq peaks with a well-placed motif match, within 1000 bases of a transcription start site; from most of the collection's experiments

Genes with a site, most supported first (1294):
Pde6d Cops7b Zranb3 R3hdm1 Srgap2 Fam72a Tmem9 Mpzl1 Coq8a Pycr2 Dusp10 1700056E22Rik Cabin1 Ptbp1 E130317F20Rik Abca7 Stk11 Slc39a3 Gm10778 Hsp90b1 Ttc41 ENSMUSG00000092686 Tmpo Os9 Atp5f1b
ENSMUSG00000111947 Pan2 Rab5b Ormdl2 Sarnp Nf2 H2az2 Actr2 Cep68 Sertad2 Xpo1 Rtn4 Pwwp2a Thg1l Canx Hnrnpab G3bp1 Sap30l 2010001A14Rik Trim17 H2ac25 H2bc26 ENSMUSG00000106175 Gid4 Atpaf2
Myh10 Per1 Eif4a1 Nlgn2 Tmem256 Mir22hg Nlk Pdk2 Fam117a Gm11521 ENSMUSG00000085578 4833417C18Rik Atp5mc1 Nfe2l1 Cdk5rap3 D030028A08Rik Sp2 Kpnb1 Psmb3 Med24 Top2a Nbr1 Brca1 Nmt1 Dcaf7
Map3k3 Fdxr Kctd2 Atp5pd Jpt1 Tmem94 Rnf157 Tepsin Ndufaf8 Hgs Arl16 P4hb Narf Foxk2 Qtgal Pdia6 Mboat2 2900060N12Rik Arid4a 3110056K07Rik Acyp1 Sptlc2 Glrx5 ENSMUSG00000113722 Ccdc85c
Rcor1 Zfyve21 Xrcc3 Psma2 Mrpl32 H2bc7 H2ac7 ENSMUSG00000105924 H3c1 Iars1 Grk6 Poc5 Hmgcs1 Rtraf Kat6b Ccdc66 Txndc16 Gpr137c Hnrnpc Dcaf11 ENSMUSG00000053588 Fdft1 Kctd9 Cdca2 Diaph3
Klf10 Med30 Myh9 Ift27 Gm49694 Ankrd54 Tnrc6b Mrtfa 4930483J18Rik Polr3h Kansl2 Fmnl3 Tmbim6 Dazap2 ENSMUSG00000097093 Spryd3 Sp1 Cbx5 Hnrnpa1 Dnajb11 Tbccd1 Gsk3b Zfp654 Cggbp1 Ltn1
Spsb3 Nubp2 Jpt2 Cyp4f41-ps Zfp472 Mir6976 Zfp119a Hdgfl2 Khsrp Fer A930002H24Rik Hnrnpll Ankhd1 Rbm27 Gm4013 Tcerg1 Gm45871 Stip1 Zbtb3 Osbp Ccnj Got1 Ankrd16 Fbh1 Tubb4b
Tprn Phpt1 Dolpp1 Hspa5 Med19 Tmx2 Gm28635 Ckap5 Fmn1 Ivd Bub1 Rrbp1 Bcl2l1 Phf20 Sack1d Chd6 Gm45447 Ube2c ENSMUSG00000086453 Foxo1 Frem2 Rnf13 Flad1 Ilf2 Zfp687
ENSMUSG00000085956 Ensa Tars2 Anp32e Txnip Rbm15 Cyp2u1 ENSMUSG00000097761 Rad54b Dnajb5 Vcp Hint2 Zbtb5 Elavl2 Hook1 9530080O11Rik Tesk2 Eri3 Zfp691 Nfyc Gm12915 Sfpq Maco1 Hnrnpr Hp1bp3
Camta1 Maea Add1 Mir7036b Fryl Dcun1d4 5430416N02Rik ENSMUSG00000098711 ENSMUSG00000098793 Gm42690 Ung Dynll1 ENSMUSG00000086368 Rplp0 Cit Psph Cct6a ENSMUSG00000029720 Fbxo24 Lrch4 Zfp68 Gm42815 Get4 Chlsn Slc46a3
Glcci1 Ppm1k Eif2ak3 Wbp1 Paip2b Cct7 Pradc1 Clstn3 Recql Golt1b Cnot3 ENSMUSG00000085039 Dnaaf3 Kmt5c Ube2s Isoc2b Bicra Opa3 Tomm40 Lncob1 Zfp526 Dedd2 Cic Mrps12 Sars2
Sirt2 Nfkbib Hnrnpl Gm44702 Cebpg ENSMUSG00000108333 Ap2a1 Gm15545 Prmt1 Gys1 Ruvbl2 Cyth2 Gm45444 Herc2 Gm34121 Arrdc4 Chaserr Abhd2 ENSMUSG00000108387 Blm Bmal1 Coq7 Slc68a2 Cdr2 Nfatc2ip
Zfp689 B130055M24Rik Nap1l4 Ccl25 Elavl1 Efnb2 ENSMUSG00000040467 Hmgb2 Zfp781a Zfp869 Gatad2a Slc25a42 Rab3a Zfp961 Tom1 Gm45822 Nr3c2 Asf1b Gm10644 Prkaca Rfx1 C330011M18Rik Zswim4 Yju2b Calr
ENSMUSG00000087685 Cnep1r1 Nudt21 Ogfod1 Katnb1 Cnot1 4930513N10Rik Pdp2 Aars1 Zcchc14 Msantd4 Cdkn2d Dnm2 Tmem218 H2ax ENSMUSG00000105072 Gm48853 Hykk Sin3a Anp32a Manf ENSMUSG00000090207 Morf4l2 Ncoa2 Terf1
Mcm3 Gm20587 Spata31e2 Imp4 Vma22 Ptpn18 Cnnm3 Ankrd39 Mrps9 Tpp2 Gls Ormdl1 Pms1 Gm28778 Asnsd1 Gm28551 Asdurf Coq10b ENSMUSG00000103030 Mars2 Plcl1 Sgo2a Orc2 Gm15834 Ndufb3
Hycc2 Fam117b Aamp Pnkd Cdk5r2 Ankzf1 Atg9a Dnajb3 Per2 Hdac4 Pask Ppp1r7 Nek7 Aspm Tpr Odr4 Ivns1abp ENSMUSG00000100954 Ier5 Brinp2 Cenpl Dars2 Hsd17b7 3110045C21Rik Pcp4l1
Lbr Cenpf Ppp2r5a Nek2 Gm38037 Kcnh1 Fbxo5 Mtfr2 Hey2 Rsph4a Cdk19 Qrsl1 Rtn4ip1 Mcu ENSMUSG00000071280 Tysnd1 Tspan15 Gnaz Derl3 Zfp280b 2610008E11Rik Mbd3 Gng7 Hmg20b Mfsd12
Tle6 BC024063 Zfp938 Gm4924 Mterf2 Cry1 Nup37 Parpbp Gas2l3 Dusp6 Syt1 Snord59a Stat2 Morc2a Tug1 Ogdh Ppia Gm11992 Sun3 Etaa1 ENSMUSG00000086468 Ugp2 Gm12043 Ehbp1 Cfap36
Snrnp25 Nudcd2 Hmmr Lyrm7 Gm12258 Zfp39 ENSMUSG00000086063 Cops3 Tom1l2 Drc3 Shmt1 Aldh3a2 Elac2 Borcs6 ENSMUSG00000072809 Fxr2 Gm12309 Pimreg Slc43a2 Fam222b Tmem97 Bcas3 Brip1 Brip1os Med13
Kat7 Gm11520 Phb1 Fbxl20 Jup Mpp2 Kif18b Arf2 Kansl1 Rgs9 Slc25a19 Grb2 Recql5 Sap30bp H3f3b Ubald2 Engase Cep131 Bahcc1 Cenpx Lrrc45 Dnajc27 Pfn4 Fam228b Rhob
Ywhaq Gm4419 Rrm2 Id2 Hbp1 Tspan13 Arl4a Arl4aos Ifrd1 Gm7008 Mir1938 Dnajb9 Mir5627 Nova1 Mbip Pnn Mgat2 Rpl36al Trim9 ENSMUSG00000112945 Psma3 Ppp2r5e Wdr89 Mthfd1 Gm47525
Hspa2 4930426I24Rik Fut8 ENSMUSG00000112150 Rad51b Zfyve26 Actn1 Smoc1 Numb Fam161b Coq6 Aldh6a1 Lin52 Isca2 Npc2 Ttll5 Erg28 Sel1l Foxn3 Efcab11 Rps6ka5 Lgmn Dicer1 Yy1 Gm34220
Wars1 Wdr25 Ankrd9 Eif5 Zfp386 Gdi2 Akr1e1 ENSMUSG00000094772 Idi1 Gm48574 H3c8 ENSMUSG00000105109 H2bc4 H2ac6 ENSMUSG00000104997 Gmnn ENSMUSG00000097375 Ptpdc1 Cks2 Rnf44 Lman2 Hnrnpk Rmi1 Isca1 ENSMUSG00000089875
Zfp367 Gm47513 Cdc14b Ell2 ENSMUSG00000114125 Adgrv1 Cetn3 ENSMUSG00000097793 Hmgcr Mccc2 Ccnb1 Trappc13 Trim23 Shld3 Ppwd1 Cenpk Ercc8 Ndufaf2 Depdc1b ENSMUSG00000090358 Slc4a7 Top2b Nid2 Adk Appl1
Wapl ENSMUSG00000115007 Gm17155 Cdkn3 Osgep Apex1 Pip4p1 Tox4 Rab2b Homez Ngdn Mphosph8 Btf3-ps18 Cab39l Setdb2 Esco2 Nkx3-1 Gpalpp1 Nufip1 Akap11 Bora Mzt1 Klf5 Rap2a Rimoc1
Gm2093 Capsl Drosha 6030458C11Rik Ubr5 Gm49312 Rhpn1 Sharpin Maf1 Mroh1 Lrrc14 Recql4 Gtpbp1 Rbx1 Aco2 Phf5a Smdt1 Creld2 Alg12 Pim3 Cntn1 Rnd1 Troap Gm34284 Prpf40b
Tfcp2 Slc4a8 Espl1 Gm49479 ENSMUSG00000052414 Atf7 Copz1 Zfp174 Rogdi Glyr1 Ubn1 Atf7ip2 Cep20 Snai2 Prkdc Mcm4 2610318N02Rik Mir301b Sdf2l1 Etv5 Lmln Stxbp5l Rabl3 Gtf2e1 4932412D23Rik
Bbx Cblb Tmem45a Gm15839 Tomm70a Tiam1 Son Gart Itsn1 Cryzl1 ENSMUSG00000023809 Mrpl18 Tcp1 Acat2 Wtap Prdm9 BC002059 Zfp960 Gm5165 Gm6712 Ppp2r1a Gm49761 Gm53023 Flywch1 Gm16275
Pdpk1 Ccnf Pgp Traf7 Snord60 Rab26os Hagh Fahd1 Ift140 Cramp1 Ube2i Crebrf U2af1 Akap8 Akap8l Zfp799 Zfp870 Zfp952 Zfp81 Zfp101 Cenpq Mmut Mrpl2 Klc4 Cnpy3
Nfya Oard1 Zfp959 Yju2 Gm16712 Mpnd Dpp9 Kdm4b Mllt1 Alkbh7 Gpr108 Thada Pigf Cript Calm2 Msh2 Sap130 Stard4 Cdc23 Cdc25c ENSMUSG00000097755 Etf1 Ndufa2 Ik Diaph1
Dele1 1700086O06Rik Dcp2 Marchf3 Slc26a2 Pcyox1l Cep192 4930549G23Rik Me2 Smad2 Katnal2 ENSMUSG00000087838 Cyb5a Ppp6r3 1810055G02Rik Gm36608 Chka ENSMUSG00000082848 Pcx Rbm4 Actn3 Zdhhc24 Snx32 Tigd3 Syvn1
Arl2 Sf1 ENSMUSG00000079467 Nrxn2 Gm14965 Stx5a Tex54 Hnrnpul2 Ttc9c Snora57 1810009A15Rik Mir5136 Gm49416 Incenp ENSMUSG00000118100 Gm50324 1110059E24Rik Abhd17b Klf9 Rcl1 Plgrkt Tctn3 Entpd1 Zdhhc16 Exosc1
Morn4 Slc25a28 BC037704 Slf2 Gbf1 Actr1a Arl3 Sfxn2 Cnnm2 Pdcd11 Atp5mk Gsto2 ENSMUSG00000043623 Fam204a Mcm10 Zmynd19 Pnpla7 Mrpl41 Traf2 Edf1 Miga2 Ier5l Nup214 Slc25a25 Slc2a8
Ralgps1 Cntrl Rabgap1 Zbtb26 Zbtb6 Scai Arl6ip6 Prpf40a Cers6 Spc25 Sp3 Hoxd1 Fnbp4 Hsd17b12 Cat Elp4 Immp1l Rpusd2 Chp1 Exd1 Oip5os1 Nusap1 Oip5 Ehd4 AV039307
Ttbk2 Frmd5 Stard7 ENSMUSG00000103957 Ckap2l Gm14023 Nop56 Adissp ENSMUSG00000087405 Mavs Pank2 Pcna ENSMUSG00000087377 Cds2 Tasp1 Sec23b Zfp120 Zfp1001 3300002I08Rik Fam110a Tpx2 Pxmp4 Rpn2 Mroh8 Srsf6
Acot8 Zswim3 Cse1l Aurka Cstf1 Gnasas1 ENSMUSG00000098342 ENSMUSG00000098535 Atp5f1e Osbpl2 Tpd52l2 Polr3k Zc2hc1a Armc1 Hltf Ect2 1700125G22Rik Actl6a Ccna2 Slc33a1 Rbm46 1700113A16Rik Cct3 Tsacc Gm37584
Rusc1 Cks1b Shc1 Gatad2b ENSMUSG00000105350 Ints3 Tdrkh ENSMUSG00000097515 Gm42463 Psmd4 Golph3l Gm42671 Ciart Rbm8a 6330549D23Rik Gdap2 Wdr3 Cttnbp2nl Psma5 ENSMUSG00000085102 Sort1 Gm12523 Clcc1 Prpf38b Pitx2
Ppp3ca Trmt10a Mttp Kyat3 Odf2l Dnai3 1810013D15Rik Cth Depdc1a Otud6b Casp8ap2 Nol6 Kif24 Nudt2 Megf9 Usp1 Leprot Cyb5rl Mrpl37 Nrdc Osbpl9 Stil ENSMUSG00000028698 Kdm4a Cdc20
Ctps1 Rragc Gm12905 Cdca8 Airim Oscp1 AU040320 Ncdn Epb41 ENSMUSG00000070717 Rpa2 Fam76a Wasf2 Tent5b Hmgn2 Ubxn11 Cep85 Srrm1 Nipal3 Ece1 Ddost Aldh4a1 Kcnab2 Nphp4 Tprg1l
Rer1 Morn1 Prkcz Ccnl2 Sdf4 B3galt6 9430015G10Rik Phtf2 Tmem60 Fam185a Ccdc146 Nup42 Abcf2 Insig1 Gm26608 Selenoi Agbl5 Zfp513 Gpn1 ENSMUSG00000107142 Fam53a ENSMUSG00000097271 Slbp ENSMUSG00000106834 Mxd4
Tada2b Cfap184 Wdr19 Snora26 Dancr Gm43416 Scfd2 Cdkl2 Ccng2 Gm35315 Chek2 Hscb Sgsm1 Ficd Mmab Mvk Gltp Mlec Anapc5 Mphosph9 Mtrfr Kmt5a Tctn2 Chchd2 Chchd2l2
Kctd7 Baz1b Ift22 Ache Mospd3 ENSMUSG00000105408 Ppp1r35 Lamtor4 A430033K04Rik Sun1 Zfand2a Chst12 Usp42 Aimp2 ENSMUSG00000079109 Ccz1 ENSMUSG00000093856 Lmtk2 Nptx2 Lnx2 Polr1d Hmgb1 Dlx6 Rpa3 Umad1
Gm45062 Samtor Ing3 Tspan33 Strip2 Klhdc10 Cep41 Chchd3 Akr1b1 Bpgm Creb3l2 Casp2 Ezh2 Fkbp14 Ggct Pcgf1 Gm44287 Mthfd2 Gm43890 Mob1a Sfxn5 Mxd1 Gata2 Ruvbl1 Chchd6
Nr2c2 Lmcd1 Setd5 Gt(ROSA)26Sor Ogg1 Gm15492 Zfand4 Gm44103 Cdca3 Usp5 Iffo1 Mrpl51 Ncapd2 Tulp3 Gm26770 Leng1 Gm15929 Gm24537 Cox6b2 Isoc2a Tmem160 Calm3 Hif3a Ccdc61 Fosb
Trappc6a Bloc1s3 Zfp574 Hnrnpul1 Rab4b Shkbp1 Sertad3 Sertad1 Dyrk1b Gmfg Samd4b Dpf1 Tbcb Polr2i 1700020L13Rik Wdr62 Alkbh6 E130208F15Rik Cep89 Faap24 Gm33989 AI987944 Gm17102 Zfp788 Myh14
ENSMUSG00000109111 ENSMUSG00000110357 Spty2d1 Gm32031 Zdhhc13 Fancf Mphosph10 Mcee Synm Gm45102 Gm44686 Akap13 Klhl25 Aen Ticrr Prc1 Rccd1 Whamm Sh3gl3 Gm45089 Eed E230029C05Rik Ddias Prcp Uvrag
Gm45185 Zfp143 ENSMUSG00000073867 Eif4g2 Zbed5-ps Far1 Nucb2 Arl6ip1 Dctn5 Palb2 Dctpp1 Oat Zranb1 Mki67 9430038I01Rik Rassf7 Brsk2 Kcnq1ot1 Xab2 Pet100 Evi5l Prr36 Zfp958 Irs2 Fbxo25
Arhgef10 Agpat5 Ap3m2 ENSMUSG00000054822 Gins4 Lsm1 Bag4 Thap1 Ppp1r3b Gm45469 Cenpu Rwdd4a Trappc11 Fbxo8 Cep44 Msmo1 Zfp930 Gm10033 Zfp868 Zfp964 Zfp963 Zfp866 Gm20422 Tmem161a Fkbp8
Kxd1 Lsm4 Mpv17l2 Rpl18a Rab8a Gm16091 Slc35e1 ENSMUSG00000097000 Mcm5 Tmem184c Anapc10 Abce1 Tecr Gipc1 Dcaf15 Cyld Nup93 Herpud1 Gm15890 Ccdc102a Got2 Matcap1 ENSMUSG00000110611 Ist1 Rfwd3
Mon1b Gan Adad2 Cotl1 Irf8 Mvd Ankrd11 2810013P06Rik Cep57 Fam76b Pin1 Spc24 Swsap1 Ecsit Elof1 ENSMUSG00000111856 Zfp809 Zfp810 Vps26b Ncapd3 Igsf9b Prdm10 4930517E14Rik Srpra Foxred1
Sc5d Rnf26 Gm26737 Gm49380 Hmbs Snupn Scamp2 Pkm Uaca Kif23 Glce Mir5133 Pclaf Aph1c Gm17098 Ccnb2 Mns1 Elovl5 Ddx43 ENSMUSG00000090724 Lca5 Ttk Ibtk ENSMUSG00000103715 Tfdp2
Rnf7 Pccb Parp3 Rrp9 6430571L13Rik Tusc2 Ip6k1 4930535L15Rik Nicn1 Rhoa Tcta Mlh1 Epm2aip1 Oxsr1 Exog 4930516B21Rik Ss18l2 Atp6ap2 Tspyl2
